# HOXA2 (homeobox A2)

Organism: Homo sapiens
Source: RegNetwork

Targets (1):
- MEIS1 (Meis homeobox 1)
